ZNF578 (zinc finger protein 578)
Homo sapiens, ChEA3 tissue library, innate immunity

Content: genes co-expressed with the factor in samples of this tissue

Co-expressed genes (300):
KCNJ14, AC008686.1, GREB1, HTR1D, MRLN, SPTB, RP11-586D19.1, SLC28A2, ZNF630, TPTE2P2, GGT6, PDE4C, CTD-2206N4.4, CPN2, RP3-499B10.3, ANKRD45, TECRL, RP11-624J6.2, OPRD1, DMC1, RP5-1063M23.3, CYP4F8, PRND, C20orf144, FOXL2NB,
ADIPOQ, TCF23, PCDHA9, AKAP19, TPRXL, RASSF6, RP5-961K14.2, SIM2, PSMD10P2, PTCHD1, KIAA2012, DDX50P1, CYP4F3, FBXO48, POU5F1B, OR7D2, AL354828.1, MTRNR2L2, MYO15A, LDHAL6CP, ST8SIA5, RAX2, MSANTD1, HRG, HYKK,
CTCFL, BCL2L15, DNAH6, RGR, FAM74A4, ANKS4B, WASHC2EP, ADGRD2, KIF6, DNAH9, KLC3, PATE2, CYP17A1, FUT1, ZNF7, ART3, ZNF396, RP11-483G21.3, RP11-583F2.1, GDPD4, ASB11, TMPRSS2, PTGES3L, LINC02898, RP5-1000K24.2,
ACSL6, EFCAB5, COX6B2, ZNF345, IQCF3, C1orf167, SLC22A9, CRX, CTD-2547L16.3, IGHD, LRRC2, ZNF383, PARGP1, GPX2, NANOG, SPATA6L, TNS4, DENND2C, AC009967.3, CFAP221, AGXT, XX-CR54.1, ASB18, CLEC3A, ZFP42,
DCDC1, ARHGAP28, IYD, TMEM78, ABHD1, CYB5R5, MEIOC, DR1, RP11-1016B18.1, LRRD1, A1CF, TRPV3, PKD1L2, RP11-64D22.1, SEC14L4, CCDC158, CDH7, ODAD1, ART4, CFAP70, FAM153B, C6orf141, RP11-597D13.7, GADL1, TM4SF20,
PLIN5, GCNT3, SLC36A2, TMEM40, RHD, UGT8, ZNF430, RBFOX3, UNC13C, LHFPL5, GPLD1, BEND2, RANBP17, ANXA13, CYP2B7P, ZNF774, BNIP3P28, FFAR1, ZNF835, OLAH, ZNF829, PLPP2, RP11-346I3.2, RP1L1, CEP44,
RPS4XP5, ADGRF1, FBXO36, PRR23C, TRAPPC2, TRAPPC3L, AC007326.1, AARD, MTRNR2L13, NOS1, SLCO1A2, MRPS17P1, ZNF440, NXNL2, BANK1, SYT12, C1orf210, MOG, TTC16, WDR72, GDA, BSND, DRC3, LINC02210, SEC14L6,
SLC22A25, SMIM31, RP11-749H20.3, IQANK1, SLC26A8, SCLY, SLC52A3, TMC4, GSTT4, ZNF674, ERCC4, ASB8, MYO3B, AP006285.1, AP006285.2, POTEI, ATP5MGL, HTN3, SHROOM4, POLN, IARS2P1, NUGGC, SACK1F, CA5B, PROM2,
C2orf81, TTC6, ABHD12B, AL049794.1, ACOXL, C1orf141, ZNF486, NWD1, LGSN, PDILT, RP11-56B16.2, LYPD5, LRAT, SBSPON, NPAP1, WNK4, RP11-286N22.8, FYB2, PCDH11X, KIR3DX1, SLC1A6, MYCBPAP, SLC19A4P, ADH4, ZNF585B,
MKRN9P, C4orf36, RP11-804M7.1, HMGB1P8, STK31, YWHAQP5, IZUMO1, OR13I1P, LINC00674, ARHGAP42P4, RP11-566K19.12, LYRM7, ZNF483, RP11-15G8.1, SLC52A1, GVQW1, PDE11A, MTND4P30, AL596220.1, RP11-153I24.5, LRRC74B, ZNF500, CEACAM22P, CYP2B6, COL20A1,
TBX4, TINAGL1, NPFFR1, ZNF665, SEPTIN7P2, PTPN3, DAND5, TMPRSS11BNL, TCP11L2, RDH16, POU5F2, SPIRE2, OR51E2, ZNF826P, MIXL1, RP11-564A8.4, SPMIP5, AC110926.4, PDZD7, TMC7, MOBP, ZNF594, TESMIN, BTBD7P1, RP11-266I3.1,
FAM221A, EXOG, CYP27C1, EPS15P1, CCDC198, QRSL1, FAM90A24, LRRC34, CHMP1B2P, TMEM116, RP4-800G7.2, TMEM213, C10orf67, HMCN2, ANKRD30B, LAMB4, DMAC2L, AP1S3, SH3TC2, PCDHB13, EPPK1, ZNF90P1, SPPL2B, TERB1, FBXL18
